Organism: Homo sapiens
Source: DSigDB
Evidence: kinase inhibitor profiling, Roche panel

Targets (2):
- KIT (KIT proto-oncogene, receptor tyrosine kinase): Ki 1.0 nM
- CSF1R (colony stimulating factor 1 receptor): Ki 1.99526 nM

Compound: Kinome_605
